# congenital disorder of glycosylation Iaa

Organism: Saccharomyces cerevisiae S288C
Source: Alliance of Genome Resources disease annotations
Evidence codes: IEA electronic annotation

A congenital disorder of glycosylation I that is characterized by fibroblasts with reduced dolichol profiles and enhanced accumulation of free cholesterol and has material basis in homozygous mutation in the NUS1 gene on chromosome 6q22.

Associated genes (1):
- NUS1 (ditrans,polycis-polyprenyl diphosphate synthase): implicated via orthology, IEA based on NUS1 (Hsa)

Identifier: DOID:0080553
Synonyms: CDG1AA; congenital disorder of glycosylation 1aa; congenital disorder of glycosylation type 1AA; congenital disorder of glycosylation type Iaa
Parent terms: is a congenital disorder of glycosylation type I; is a autosomal recessive disease
